Compounds and their targets, DGIdb
Organism: Homo sapiens

NSC-102042: HTT (DTC); GMNN (DTC); ATAD5 (DTC)
SJ000120081: HTT (DTC); IDH1 (DTC); GMNN (DTC)
TCMDC-125310: HTT (DTC); IDH1 (DTC); NFE2L2 (DTC)
GNF-PF-3268: HTT (DTC); NFE2L2 (DTC)
NIHYDRAZONE: HTT (DTC); NFE2L2 (DTC); AR (DTC)
D-TRYPTOPHAN: HTT (DTC); RGS4 (DTC); HCAR3 (agonist; GuideToPharmacology)
LAURYL ISOQUINOLINIUM: HTT (DTC); USP1 (DTC)
MIRIPIRIUM: HTT (DTC); USP1 (DTC)
BRAIN-DERIVED NEUROTROPHIC FACTOR: HTT (NCI); PIK3CG (NCI); NR5A1 (NCI)
LIFITEGRAST: ICAM1 (DTC, TTD, TdgClinicalTrial); ITGAL (inhibitor; ChEMBL, GuideToPharmacology, TTD, TdgClinicalTrial); ITGB2 (inhibitor; ChEMBL, TdgClinicalTrial)
APC-8015F: ICAM1 (TTD)
ALICAFORSEN: ICAM1 (TTD, TdgClinicalTrial)
HYALURONIC ACID: ICAM1 (TdgClinicalTrial); CD44 (TdgClinicalTrial); HMMR (TdgClinicalTrial)
ENLIMOMAB PEGOL: ICAM1 (inhibitor; ChEMBL)
ENLIMOMAB: ICAM1 (inhibitor; ChEMBL)
BI-505: ICAM1 (inhibitor; ChEMBL, TTD, TdgClinicalTrial); AXL (TTD)
RECOMBINANT GRANULOCYTE-MACROPHAGE COLONY-STIMULATING FACTOR: ICAM3 (NCI)
ICM3: ICAM3 (inhibitor; ChEMBL)
FELADILIMAB: ICOS (agonist, antibody; ChEMBL, GuideToPharmacology)
VOPRATELIMAB: ICOS (agonist; ChEMBL, TTD)
MEDI-570: ICOS (inhibitor; ChEMBL, TTD)
AMG 557: ICOSLG (TTD)
AMG-557: ICOSLG (inhibitor; ChEMBL)
BIOTIN: IDE (DTC)
PRO-001: IDE (TTD)
NTE-1: IDE (inhibitor; GuideToPharmacology)
QUINOLINE 2: IDE (inhibitor; GuideToPharmacology)
NTE-2: IDE (inhibitor; GuideToPharmacology)
GSK321: IDH1 (CIViC)
GNF-PF-2359: IDH1 (DTC)
TCMDC-124506: IDH1 (DTC)
WR-159412: IDH1 (DTC)
TCMDC-137192: IDH1 (DTC)
GNF-PF-4467: IDH1 (DTC)
DNDI1417621: IDH1 (DTC)
TCMDC-123984: IDH1 (DTC)
LEVOMEPROMAZINE MALEATE: IDH1 (DTC)
N6-2-PHENYLETHYLADENOSINE: IDH1 (DTC)
GNF-PF-3165: IDH1 (DTC)
NSC-31884: IDH1 (DTC)
